# STING-associated vasculopathy with onset in infancy

Organism: Homo sapiens
Source: Orphanet rare diseases and associated genes

STING-associated vasculopathy with onset in infancy (SAVI) is a rare, genetic autoinflammatory disorder, type I interferonopathy due to constitutive STING (STimulator of INterferon Genes) activation, characterized by neonatal or infantile onset systemic inflammation and small vessel vasculopathy resulting in severe skin, pulmonary and joint lesions. Patients present with intermittent low-grade fever, recurrent cough and failure to thrive, in association with progressive interstitial lung disease, polyarthritis and violaceous scaling lesions on fingers, toes, nose, cheeks, and ears (which are exacerbated by cold exposure) that often progress to chronic acral ulceration, necrosis and autoamputation.

Associated genes (1):
- STING1 (stimulator of interferon response cGAMP interactor 1): disease-causing germline mutation(s) (gain of function), PMID:25029335

Identifier: ORPHA:425120
Parent terms: is a Genetic autoinflammatory syndrome with skin involvement; is a Rare genetic respiratory disease; is a Rare genetic vascular disease; is a Type 1 interferonopathy; is a Rare pulmonary disease; is a Autoinflammatory syndrome with skin involvement; is a Predominantly small-vessel vasculitis; is a Rare pediatric vasculitis; is a Type 1 interferonopathy of childhood
